# L-glutamate uniporter activity

Organism: Macaca mulatta
Source: Gene Ontology annotations
Aspect: molecular function
Evidence codes: IEA electronic annotation

Catalysis of the active transport of a L-glutamate across a membrane by a mechanism involving conformational change, where energy for active transport is derived from membrane potential if the solute is charged.

Genes annotated directly (3):
- SLC17A8 (solute carrier family 17 member 8): enables, IEA
- SLC17A7 (solute carrier family 17 member 7): enables, IEA
- SLC17A6 (solute carrier family 17 member 6): enables, IEA

Identifier: GO:0140788
Parent terms: is a L-glutamate transmembrane transporter activity; is a membrane potential driven uniporter activity
